# KYSE-70

Organism: Homo sapiens
Source: Harmonizome dataset Klijn et al., Nat. Biotechnol., 2015 Cell Line Gene Expression Profiles
Set type: cell line
Association: gene-cell line associations by differential expression of gene across cell lines
Measurement: gene expression by RNA-seq

disease: carcinoma, squamous cell (Cell Line Ontology, CLO_0007137)

High expression (1339):
SUPV3L1, ALDH3A2, GTF2H1, RBAK-RBAKDN, MRPL47, ACAP2, WAC, TRA2B, SLC35G1, YES1, GCLC, ENOSF1, ZNF639, WAC-AS1, ACTL6A, NDUFB5, TYMSOS, NRSN2-AS1, RBAK, MFN1, ATF3, TYMS, PIK3CA, USP24, ZBED5,
C11orf58, C22orf23, YME1L1, MRPL37, VPS26A, NR1D2, FBXW4, USP47, TXN, XPOT, ABCC1, TGIF1, VPS8, ABCF3, CCT6B, PRKAB2, TRIB3, LOC728323, ANKRD26, DST, CSNK1A1, SYBU, RAPGEF1, PIK3C2A, PARS2,
BOD1, PITPNA, RMDN2, PRDM11, SLTM, PAWR, MYL12B, EIF4G2, TDP2, AHR, DVL3, SMCHD1, GSTM2, USP13, PRMT3, RAB18, LOC100507053, INVS, GHITM, MAPK6, B3GALNT2, CMSS1, PARL, PLEKHM2, TTBK2,
RNF185, COL17A1, LAMP3, JAG1, MROH7-TTC4, INTU, AMMECR1L, DCUN1D1, HSPA9, SDCBP2-AS1, BRD4, METTL4, C17orf75, TTC4, SLC25A36, CFAP53, ZNF148, UBXN7, ABI1, LRRC37B, TBC1D20, SLC38A7, DLGAP1-AS2, DDIT3, STON2,
IFRD1, ZBTB35, NBR2, FTSJ1, FAM86HP, MTPAP, TTC12, AP3D1, PTCHD3P1, MYL12A, FLYWCH1, RIMOC1, ZNF12, PMS2P9, SLC6A9, JOSD1, PANX2, PTPDC1, GADD45A, MRPS30, PRSS54, RAB3IL1, KLHL24, CCDC51, LOC100506544,
ATP11B, CDC25B, SENP2, BRD10, DGKH, MICALL1, FAM53C, SAP130, GSR, CNOT1, FRMD4B, DNAJC19, CFAP251, SCAND2P, ARIH1, ZNF594, SLC25A28, STAG3L4, TMEM117, LURAP1L, PARP6, SRXN1, RBBP8, GNPDA1, MAFG,
SAP30L, COX19, FLCN, ATPAF1, TSSK2, IDH3A, ATRN, LARP6, DCAF10, LONP1, LINC00630, LINC00963, UBE2H, CDC37L1, TMEM17, MIR4741, RABGAP1, NDC80, KTN1, CAMSAP2, TRAM2-AS1, TSPAN12, ILRUN, IFT74, REEP4,
OPA1, PAIP1, HSPBAP1, BAMBI, PET117, EEFSEC, R3HDM2, ZNF777, MRFAP1, ZNF425, LOC100130548, SPARCL1, FEM1B, GOLGA1, PIERCE2, ATXN7, RFX3, CNBP, EIF4G1, PARG, KIF5B, MTFMT, SENP5, FAM220A, KIAA0319,
NEDD4, PTPN9, MLLT10, POLR3D, FXR1, USP42, BRAP, HAPSTR1, LOC284023, FNIP1, RFC4, PPP1CB, RPL32P3, LRRC49, CFAP263, TXNRD3, DCUN1D4, RANGRF, BEND3P3, PKDREJ, ECI1, NXPE3, RNF187, TMED10P1, PPP2CA,
HOMER2, THNSL1, TMPRSS5, TRIM44, ENTPD7, UHRF2, API5, SLC38A1, IFT38, ZNF623, CCDC146, ALKBH3, LOC100129550, WRN, TPMT, MYL5, RNF13, COX15, ATXN1L, GOLGA2P7, MCCC1, ZNF252P, SLC25A35, DNAAF4-CCPG1, BMAL1,
PARD3, IARS1, DTD1, CBLB, TFE3, COA6, ADSL, TTC39B, TSPAN7, CLUL1, TMEM39A, TMTC3, SNORD63, FKTN, SAT2, WDR19, LOC440300, CCPG1, TXNRD1, LOC642423, FBXO42, LOC653712, CYTH3, DNAJC18, GRB10,
FEM1C, SPACA9, COLEC11, CABYR, IL20RB, RTKN2, ZNF770, LPIN2, CCAR1, DLGAP1-AS1, NUP50-DT, KIF13A, GSTM3, ATAD1, EIF2B5, ZXDC, CEP120, PPP1R15A, LOC100507071, SUZ12, APTX, B9D1, FEZ1, EIF4G3, WASF1,
TSR2, VAC14, CEP104, ZC3H8, OSGIN1, WASHC2C, ZNF202, ELK4, NFYC-AS1, TFG, ZW10, ETFB, DENND1A, NFYC, ALG3, MAGOH, VAC14-AS1, PGD, GID4, EID3, CPLANE1, DIS3L, KAT14, ST3GAL3, DLG1,
FEM1A, BCLAF3, ACBD6, MIR570HG, AGAP11, HEATR5A, GOT2, ATG3, UBLCP1, CNTLN, ZRANB1, TMEM69, AKAP10, MEGF9, ZNF252P-AS1, PMS2P4, ENKUR, XPA, BCL2L13, STARD7-AS1, PSMD7, SLC39A14, C9orf43, TRIM45, PEMT,
CLIP1, CIBAR1, TTC19, TBCEL, ARTN, CEP20, INTS15, RANBP6, ZNF554, MAP4K5, COX10, SLC16A8, ACAD11, UBXN1, MFN2, SSC4D, ARHGAP12, TCP11L2, AIMP2, MAPK11, MDGA1, COQ2, KDM4A, TMEM44-AS1, DNAJB11,
TCF20, CYB5R5, E2F4, CBX3P2, PHF20L1, LNP1, TEX261, GTF2F2, MARS1, IFT43, NUP88, ADH5, ZBTB43, LINC02878, ALDH1L2, KLHL31, RC3H2, ERFE, ISCU, LOC100506207, LOC100130691, NFE2L2, ZNF77, CTDSPL2, PMS2,
EPHX1, ARL14EP, SMCR8, TIGD5, MIR4657, TIMM44, ERI3, RILPL1, ANKRD6, ZFR, HCCS, RP9P, LYSMD2, GUF1, NCOA3, EDC3, MORN4, BBX, MIR3661, ADSS2, ATE1OSP, KRAS, ACTR3B, SESN3, HSPA5,
IREB2, MBTPS2, PPP2CB, FYRD1, SLC49A4, FHIP2B, RPS6KC1, EP300, ANAPC16, SLC36A1, C15orf40, KLF11, RFX7, CSNK1G1, KLHL5, CUL5, KIAA0753, TAF1, ADAM17, SCMH1, TMEM225B, MARCHF5, TMEM43, USP8, DYNLT2B,
LOC100131691, USP28, NRAV, CHCHD6, RESF1, SURF1, AK3, TBCCD1, NHSL1-AS1, TRIT1, ZNF189, SMIM19, MAP2, KLHL9, ATXN10, DVL2, ZFYVE9, TLCD2, GP1BA, SENP8, SNX13, PSMD9, PSMD6, RABL2A, NFRKB,
PIPOX, ZFP91, ZBTB1, CGRRF1, AKIRIN1, PSMA1, LRRC58, RABL3, UNC119B, ABHD4, KDM1B, LOC284837, ZBTB21, KDM6B, RAB6A, CCDC112, CIART, AARS1, CERS6, ACBD5, AP5Z1, TARS1, PDSS1, ZDHHC21, ACP4,
LOC100506518, EFL1, FUT1, TMEM267, NSMAF, RAP1GAP, L3MBTL3, PAFAH1B1, QSER1, SENP3, CHCHD3, BPNT2, PSTPIP2, LOC100507291, SAV1, REP15, RP9, ARHGAP21, ZNF251, GLI1, AP5B1, STX17, SDHAP2, MRPL3, PYCR2,
MKKS, DDX3X, PPP2R2A, VESTAR, FAM131A, ING3, MKRN1, PMS2CL, GLRX3, KRR1, LOC441242, MCF2L2, NPHP3-ACAD11, SNX19, HP1BP3, OTUD1, ETFA, ATG4D, NLGN3, MIR4743, TMEM268, METTL15, TFCP2, CLIP4, DLG1-AS1,
BTBD2, TXNIP, SPINDOC, TCEAL4, RRP12, TMEM231, MYOM1, QRICH2, PAK2, PIR, DTNB, MORC2, TPRA1, ASF1A, NECTIN1, CDK4, GOT1, TNKS2, PDHX, YY2, KIAA1549, ELP1, ZFP91-CNTF, LOC339666, LARS1,
PCGF6, FYTTD1, ZDHHC4, CLBA1, TIMM9, FBLIM1, SLC34A3, PARGP1, ANKRD53, GATAD1, ZNF26, RAB7A, UCK1, PRDX1, PIR-FIGF, TRPM7, GOLGA4, UBA5, DHX33, WAPL, NT5C2, DDX19B, PTPN14, RHOT1, C7orf25,
CHST5, GPATCH2, MTERF1, C1QTNF9B, TTC7B, DNAJC25, ECPAS, C1QTNF12, S100A11, EXOSC1, ITGB8, TMEM184B, XRRA1, DNAJC21, XXYLT1, GALNT18, LRRC8D, DTWD2, LOC100506472, TAFAZZIN, BTRC, LOC399900, HK1, CDRT4, MUL1,
SEPTIN7P2, SUN1, ZER1, TAPT1-AS1, LOC100507283, RHOU, UBAC1, LAMB2P1, HOMEZ, CEBPG, METTL27, FAT2, MRFAP1L1, CATSPERE, SNHG33, ZNF343, SET, CCDC59, CDYL, RBCK1, JPX, SLC2A1, CIDECP1, TRMT10A, AP3M2,
MIR570, THAP10, SMAD5, CEACAM19, EIF2AK1, VPS41, HPSE, PRH1, TVP23C-CDRT4, SQSTM1, RNF224, KRCC1, CSNK1E, EGFR, WDR53, DCUN1D5, HSD17B12, SGTB, PLGRKT, FAM13B, PLAA, AK8, SLC2A12, ICAM5, ZNF317,
PEX14, ARHGEF4, SLC48A1, TOM1L2, FAM135A, ELP3, ZNF543, RAB12, COMMD2, DUS4L, TTC14, NSD3, DTX2P1-UPK3BP1-PMS2P11, IFT57, LZIC, TAX1BP1, MTUS1, SEL1L, ISY1-RAB43, INHBE, MIOS, PPARA, ZNF280C, ZNF18, FAM20B,
EIF3J, GPKOW, BBS1, ZNF664, HSPA4L, VMO1, SCYL2, ATP6V1G1, AKR1A1, C8orf33, ZBTB40, WASHC1, LOC100129484, PSIP1, CCNQ, KATNAL2, CEP97, ZNF84, LTO1, POU6F1, C15orf61, PFKFB2, OTUD3, GAL3ST4, RNR2,
LIN7C, BMERB1, LOC100506083, PARD3B, DENND2C, ZC3H14, OXNAD1, ATG13, GLA, SDCCAG8, RYK, AKNA, FANCE, BEST1, OGT, LCA5L, SLK, CDK5RAP2, LRRC41, ULBP1, SNHG15, TRIP6, RAD23A, SPSB1, MIR4700,
OSBPL11, TRIM16L, MTHFR, MYADML2, LOC100507564, PIGX, ARVCF, MRI1, CEP19, TOGARAM1, ANKRD16, ZNF706, TCEA1, ZFX, PPP1R3F, LOC100130705, ZDHHC18, SAMD8, CCSER2, SLFNL1-AS1, UBE2A, EWSR1, SLC5A10, RNF44, CASK,
ZBTB25, COA7, ZNF628, SCIMP, CCDC171, STK24, CCDC91, RNF10, NBPF1, MID1, MED1, RNF7, MCM8, SERHL, PORCN, LOC283693, SPIN2B, ZFAND5, KANSL3, PURA, PRKX, SLC25A26, DDI2, C21orf91, LYPLAL1,
RB1CC1, USP46-DT, TSEN15, INE2, TSG101, CSNK1G3, MNAT1, NAA50, NLRX1, TBC1D3, GCC1, POR, DNAJC9-AS1, FTL, TBC1D13, RNF6, PDPR, DNAJC13, KDM4A-AS1, SLC25A34, TRA2A, ECE2, SDHAP1, ENTR1, PLCH2,
ZNF121, TNK2-AS1, KEAP1, PSKH1, ZNF79, ICE2, WDR73, ZNF16, TOMM20L, IQCN, CA5BP1, LOC100130172, C1orf174, BCAM, MIX23, GRIP1, SAXO2, GABPB2, PSPN, SLC2A8, FAM120C, PLPP6, SMG7-AS1, TBK1, ZSCAN29,
DNAH14, FAHD2B, KLF5, PRRC2B, SLC38A6, IQCH-AS1, ISY1, LOC220729, DLK2, MORN1, ZSWIM9, MYO9A, ADCK1, RMND5B, C19orf48P, OTUD5, IMMP1L, ZNF592, DPH2, LOC283038, ETV5, MIGA2, TMEM41A, IRAK1, FTH1,
PISD, PKD2L2, MINDY2, SHBG, TRAF6, TXNL4B, CLCN6, CAPN7, SULT1A1, LOC100288152, PLXNA1, ADCY10, JAKMIP3, RCL1, LOC100506136, TTC17, GRPEL2, HPS1, UBE3B, RLF, KCTD9, COMMD3, PPT1, ANXA1, CATSPERH,
ZNF609, MIR4667, LOC100130950, MAP2K5, NCK1, USP6, TOMM34, C21orf91-OT1, MTERF2, RIT1, DHRS7B, TSTD2, RPAIN, ACO2, PCYT1A, TCP10L, PRPSAP2, RASL11A, ZNF740, ZFTA, USP25, STX5, WDR11, COPRS, DNAJB14,
HAUS6, CREBRF, BNIP2, LOC283922, PDLIM1, EFCAB14-AS1, ABCC5, SLC26A10P, TMEM184A, RNF220, BRD1, GABARAPL1, CHCHD4, FAM86EP, TMEM79, LOC100506870, GAPVD1, ARRDC4, CDPF1, GARS1, TYW5, CELSR1, PDGFA, ARL4D, GTPBP2,
ATF6, JMY, KLC2, GPBP1L1, SART3, LOC100506314, ZBTB26, SIK3, XPR1, RABEP1, SLC30A3, ALG1L2, RABEPK, LINC00667, CAPN11, VPS37D, GUSBP11, ZBTB11-AS1, EXD3, PPIEL, RRAGC, RASIP1, MPL, TYSND1, ATG101,
DKC1, ELAC1, TMLHE, MAGEF1, TLN2, TBX1, SNORD14A, SSX2IP, TRMT1, CEP164, DNAJC27-AS1, FLJ37035, ZNF483, DIAPH2, CREBBP, ZNF773, CANX, KPNA4, CCT6A2P, MAP2K4, TRMT10B, KIF21A, FBXW11, NIPBL, GPATCH8,
SLC25A33, CORO1C, SPRYD3, LRCH3, CLTRN, GLI4, BTAF1, APOM, FAR1, PITPNA-AS1, RPLP0P2, VWA5B2, NFE2L1, YY1, SETD6, IDE, IFI16, KLHL7, SIRT5, CYCS, SLC25A38, LOC100132356, NEMP1, TAMM41, MIR4712,
BLOC1S2, HERPUD2, PCOTH, CCDC39, TEX22, CA5B, TATDN1, BLTP3A, SLC29A4, GKAP1, SPEN, STX16, EIF3M, PUM3, PSPH, CLHC1, NKIRAS1, ISCA1, MIR616, C4orf36, NFYB, ZNF862, PBRM1, WHAMM, CORT,
NDRG4, RAB14, ZDHHC3, TRIM35, SKP1, SRR, SNORA63, OTX1, FOXO6, SVIL, CUTALP, DAB2IP, FBXW2, GPC1, KDM5C, THAP9-AS1, RGL4, STAG2, FOXJ3, SELENOI, COBLL1, COXFA4L2, ZDHHC16, ABITRAM, LATS1,
ATRX, NUDT18, LOC100133091, LHX4-AS1, NKD2, RBAKDN, SACK1G, ZNF286A, HIBADH, CIZ1, NXN, APIP, TUG1, TESK1, CFAP57, PCBP2, ZNG1A, BRAF, THOC3, CSRNP2, PHLDB2, MMP11, ASIC3, IGFBP3, ME1,
MRPL45P2, TOR3A, ZFTRAF1, NBAS, JMJD1C, ZNF81, FNTA, TIGD6, DNAJB12, PINK1, NSD1, ASPHD2, PURB, CEP170B, ALG1L1P, CORO2A, BTG3, DENND6A, SNHG1, RBM20, LOC100506504, TVP23B, KLHL13, DBIL5P, NFKBIL1,
MIR23AHG, GOLGA7, FBXO30, ZNF416, DHX36, SLC51A, ZAN, RAG1, PLEKHG1, GPR107, CAMSAP1, PCM1, RNF144B, CELF6, MSL2, AMN1, NCOR2, PDHA1, ZNF213, LOC389765, SERHL2, DNM3, METTL22, M6PR, LOC100507501,
ETF1, ANKRD65, PTPN11, HINT1, DDX11-AS1, CYSTM1, YJEFN3, ZC3H6, ATP6V1E1, SRGAP3, APC2, ZGLP1, HIGD1B, UNC5B, SIRAL2, ETFRF1, C1QBP, SCARNA15, MARVELD2, POMGNT1, AGO2, NUCB2, ZNF275, TIGAR, RCOR1,
CEND1, NIT2, LOC400927, RBSN, ZNF160, MTMR3, OLFM2, TEKT4P2, ANXA7, SSH1, PRNP, STAR, RASL11B, ST7L, ZNF182, FGD1, FHIP1A, SKIC8, KLHDC2, NPPA-AS1, HELQ, SOCS2, PTDSS2, TOP3A, SPIN2A,
FOXJ2, PDP1, RBM18, EIF4A2, AVPI1, PNCK, ZNF839, VPS37A, APBB3, GSK3B, ERCC6L2, ARL15, MRRF, PHF5A, DPM1, IL1RAP, FRA10AC1, SHMT2, DNAJA3, PRPH, RNF216P1, NDUFA8, MAPK8IP1, LZTS3, LRRFIP2,
FOSB, ABCA11P, PTPN13, TUBE1, GINS3, ZMPSTE24, SLC31A2, STX18-AS1, SPAG9, NAA30, RBM41, PRODH, GIT1, ELP5, MIR4685, ZNF449, CATSPER3, SP2, ANKRD10, KLHL42, MGC16142, ACOT13, HHEX, ZFP41, ANKRD40,
ITPR1, NXPH4, FAM91A1, FBXO9, CTIF, PACC1, PAX6, PLPP2, NUTM2A-AS1, PLD6, ARHGEF37, MKNK2, SLFN5, SMPD5, PCF11, WDR5, LRP4-AS1, SENP1, EFHC1, SHLD2, POLR3C, DNAJC24, PFKFB1, GNA13, MIR1204,
ZNF791, SWAP70, LOC100507002, COPS4, MARCHF8, CSPG5, NAA20, HTATIP2, ACP7, ZNF346, DENND4A, ZYG11B, LOC100130856, PROZ, HMGA1P4, LOC100506548, TMF1, SLIT2, ZNF358, YBX3, VSIG10, MAPKAP1, WASH7P, GNB1, MRPS26,
AFF4, YWHAG, LOC440028, RAD50, MED8, UPF3B, OSBPL8, AP5M1, EEIG1, SPG11, MRPS22, NAB2, CCDC7, FAM168B, ZNF655, DPH6-DT, DLG5-AS1, DGCR6, WIPI1, UBE2B, BCL7B, SLC7A11, MAPKAPK5, RABL2B, CPT1A,
SLC9A3, UBE2G1, KLF4, ZNF480, FUBP3, USP22, ZSWIM7, RXRA, RNF19B, MSANTD4, CENATAC, HPS5, TCHP, PRELID3A

Low expression (276):
ST20 CALM3 ZNF620 MYCBP WDR76 IGFLR1 GJA9-MYCBP BTD NMRAL1 C1orf220 ACTG1 INPP1 CFLAR-AS1 CORO7 ZNF197 PIGN FBXO4 ZNF783 GEMIN6 MOSPD3 CARHSP1 RAB3A DECR1 CFLAR ZNF432
TCEAL1 IER2 GDPGP1 TRMT11 HELZ C4orf33 NMI ACP6 VAT1 HEATR5B STBD1 BPNT1 TRAF5 SCP2 SNORA59A SAMD10 PGPEP1 SPATA31H1 FKBP14 RRM2 TSLIG3A NPL GCA OCEL1 H4C16
PSENEN CYB5A UBE2Q2P1 NDUFV3 ECHDC2 LRRC45 UNC45A BRWD3 CASD1 CANT1 HLA-F-AS1 PRADC1 APEX1 GJD3 KHDC1 ZNF718 RGL2 MARCHF7 HERC3 PRPF40A TWF2 SSBP4 SLC39A8 OSBPL7 SNRNP25
ZNF619 JAK1 NIPAL2 ZNF544 TANK FKBP7 OGFOD3 ZNF433 CCNT2-AS1 UFC1 ODF2L LOC100507507 MAPK3 POLG RCCD1 CCHCR1 PPP1R3B FUCA2 VKORC1 ZNF239 TCF19 ANGPT2 ZYX PLSCR1 ZSCAN31
CEP131 MSRB1 MYD88 TCEAL8 FN3KRP ARMCX6 SYNJ1 UBA52 TMEM191A GGT7 RANBP2 SRSF4 FKBP8 SPIN4 ECHDC1 PBDC1 TJP2 HSP90AB1 ARL5A SDF2 TCIRG1 ALG10B SLC25A43 MYL6B HLA-DOB
MANSC1 GPD2 SAMD1 TRIM47 MLKL STAT3 SMIM30 LOXL3 METTL9 TRIM26 PRMT6 TUBB GREP1 RTEL1 SLC44A2 SSH2 UBE2L6 P4HB CALR STAM2 DUSP2 PAGR1 DAXX ACLY ZNF431
DCXR ARMCX3-AS1 SARS2 PCYT2 ACOT1 IFI6 ZXDA GCC2 FCGRT TUBG1 RTEL1-TNFRSF6B ACOT2 ZNF785 ATP6V1C2 INO80E MLH3 NAAA OST4 RSRC1 FHOD1 SLC18B1 TRIM46 PTER MAST3 AFF1
POP1 KLHL10 LOC100506746 ADGRE5 GMIP BTN2A2 TM7SF3 GIPR RBFA TMED5 ZFP69 SPAG5-AS1 ZNF341 NFKBID LYPLA2 KIFAP3 CERT1 IFIH1 PCOLCE ARL6IP6 NEDD8-MDP1 LIG1 PGM2 HEATR6 NBN
ZHX3 BUB1 BDH2 MOCOS TRIP10 AFMID HSP90AB3P NEDD8 LPCAT1 DBI CCDC61 VPS51 PPIP5K2 BRD9 NAT1 AZIN1 SUPT5H PDIA6 MED24 PHF11 THEM4 DCTPP1 DGUOK AK2 LOC100288778
PLIN3 LOC155060 BOLA1 OGFR BCL9 N4BP2L1 PIGK ADAM32 ZNF512 MT-TE ZNF527 SIPA1 ACTR2 CSGALNACT1 HNRNPL ANO7 GALM PAM LOC100287015 SNTA1 CCNE2 ZCCHC17 RPP25 LINC00265 CFAP45
CDC42 GPSM3 SERPINB1 RSU1 CSF1 SRSF7 ARMCX3 LINC01011 HOXB3 CYB561 BLTP2 CD302 NME3 ZNF573 LMAN1 AKT2 SHKBP1 ZNF430 TRANK1 PAF1 GLRX GATA3 TMEM177 DCBLD1 MCPH1
PPP4C
